Transcription factor: FOXO4 (forkhead box O4)
Species: Homo sapiens
Database: ChEA3 tissue library, skin
Content: genes co-expressed with the factor in samples of this tissue

Co-expressed genes (300):
USF2, OS9, HDAC5, TLE1, FKBP8, ABR, WDTC1, SBF1, CLCN7, USP19, VPS51, PBXIP1, USP20, STARD3, BAG6, CTSF, DGCR2, SNRNP70, LDB1, PLEKHM2, TSC22D4, TBC1D9B, STK11, EEF2, DDB1,
TSNARE1, ACADS, MTCH1, PPP1R12C, CTDP1, KLHDC3, CRTAP, DPP7, PFKL, AKT2, SGSM2, MAP1LC3A, DNAJB2, LSM14B, EPHX1, PEX5, MAN2B1, ANAPC2, NEURL4, SCAP, KIAA0930, KCTD2, IGSF8, VAT1, LEMD2,
CDC42BPB, NOP53, CORO1B, RETSAT, NUCB1, ENGASE, ABHD17A, PTTG1IP, GTF3C1, GRAMD4, CIC, SGSM3, ARAP1, KDM5C, CNNM3, WDR81, TMEM259, CENPB, TAMALIN, RABL6, ZNF205, PNMA8B, KIF1C, TOM1, ZSWIM8,
ZNF316, PNPLA6, FBXW5, REXO1, PPP6R2, NCK2, ABCA2, RAPGEF1, PACSIN2, BAHD1, GNL1, ORMDL3, AKAP8L, MXD4, HACL2, PLXNB1, ZBTB22, ATXN7L3, DAPK1, LZTS2, GIGYF1, STRN4, CMTR1, DCAF11, FAM53B,
BTBD2, GYG2, PHRF1, ARHGEF10L, SEPTIN9, PEPD, UPF1, PPFIA3, SMARCD2, TOLLIP, TNFRSF14, TAF6L, CABLES1, CDC34, CHRM1, IP6K1, APH1A, MAF1, PPP1R37, PPP1R9B, ARHGEF11, FZR1, GAA, IL17RC, BSG,
ZER1, CDIPT, NRTN, FOXD3, NELFB, RAB11FIP3, LRRC45, GAB2, AP2A1, TAOK2, EXOC7, ZBED1, TMEM129, DAPK3, CCDC154, TBC1D16, ENTREP1, MIB2, CLPTM1, SLC66A2, PWWP2B, FBXL19, PLD3, PSAP, DIRAS1,
MACROD1, BLTP2, POMC, PKN1, MGAT4B, MEGF8, MTSS2, PPP2R5B, MYO9B, SLC4A2, INTS1, RAB35, MAP2K2, RP11-958N24.1, AIF1L, EIF4H, SENP3, TTYH2, SPATA2L, NUMA1, HSF4, RGL2, MMP17, SLC12A7, PIP4K2B,
ACCSL, TMCC2, RP11-1212A22.1, DYRK1B, WDR45B, KIFC3, CHTF8, CAPN3, HMG20B, RGS12, SMG5, TP53I13, TBC1D14, UBXN6, MAD1L1, TAB1, SCRIB, DAG1, TPCN2, CROCC, NSG1, IRF2BP1, CLASRP, SH3GLB2, ARF3,
AMDHD2, ATG2A, AGPAT2, CSNK1G2, ABHD12, SPTAN1, IL17D, CALCOCO1, NHLRC4, MTA1, SIN3B, LRP3, AKT1, CEP131, GIT1, TMEM94, PPP6R1, BCL2L2, SORT1, TRPM1, ERF, PEBP1, EML3, OGFR, RPL23AP42,
SLC6A8, LAMB2, PTPRA, NADK, PIM3, PRPF6, DAB2IP, XAB2, THRA, MOB2, PLCG1, TLE5, SH3BP5L, USP5, CRACD, BAHCC1, GPAT4, SUN2, ZBTB7B, INF2, ITM2C, SLC39A1, DNM2, NEO1, OGDH,
CTDSP1, RPS17, CPSF1, KCTD15, PARP10, TRAF7, UBTF, BSDC1, KEAP1, HIP1R, SLC38A10, MICAL1, STAT6, CHADL, PRX, RAB1B, RNH1, ZC3H7B, PINK1, RRAGD, ARL8A, TMEM198, LAMP1, KATNIP, RPL13,
NAPA, TSPAN9, MLANA, ATP1A1, DIPK1B, MLEC, SCAF1, SUPT5H, GNB2, CTNNA1, NR1H2, NFKBIL1, ST3GAL4, GTF2IP4, COL18A1, EVI5L, PNMA3, GTPBP1, PLXNB2, ZDHHC1, USP35, INPP5K, RPL10A, PIK3R2, STUB1
